Organism: Homo sapiens
Source: DSigDB
Evidence: PubChem bioassay activity

Targets (1):
- AHR (aryl hydrocarbon receptor)

Compound: ACENAPHTHYLENE
